PMC7564365 F6
Homo sapiens, Enrichr library PFOCR Pathways 2023

Study: PMC7564365
Set type: genes read from a pathway figure of a published paper
Resource: https://pfocr.wikipathways.org/

Genes (9):
- BAD (BCL2 associated agonist of cell death)
- ENG (endoglin)
- MAK (male germ cell associated kinase)
- RAI1 (retinoic acid induced 1)
- SMAD1 (SMAD family member 1)
- SMAD2 (SMAD family member 2)
- SMAD3 (SMAD family member 3)
- SMAD4 (SMAD family member 4)
- SMAD7 (SMAD family member 7)
